# Wes

Organism: Homo sapiens
Source: Enrichr library Jensen TISSUES
Set type: genes or proteins expressed in a tissue or cell type
Resource: http://tissues.jensenlab.org/

Genes (17):
RETSAT, ATF7, MIGA1, TECPR2, PLEKHM3, KCTD3, TBCK, OR1B1, PTPN23, PEX7, SH3BP4, PTPN14, TTC14, FRMPD4, PEX12, NUBPL, ALG6
